microRNA set: TCEB3
Species: Homo sapiens
Database: miEAA, NPInter mature

microRNAs (22):
- hsa-miR-1225-3p
- hsa-miR-1285-3p
- hsa-miR-1305
- hsa-miR-148a-3p
- hsa-miR-148b-3p
- hsa-miR-150-3p
- hsa-miR-193b-3p
- hsa-miR-19a-3p
- hsa-miR-19b-1-5p
- hsa-miR-2114-3p
- hsa-miR-2115-3p
- hsa-miR-30b-3p
- hsa-miR-3128
- hsa-miR-3150a-3p
- hsa-miR-320b
- hsa-miR-378b
- hsa-miR-421
- hsa-miR-4282
- hsa-miR-4290
- hsa-miR-548t-5p
- hsa-miR-875-3p
- hsa-miR-92a-2-5p
